# MTF1 (metal regulatory transcription factor 1)

Organism: Homo sapiens
Source: ChEA3 tissue library, colon
Content: genes co-expressed with the factor in samples of this tissue

Co-expressed genes (300):
OSBPL11, SLC25A44, WDR44, PPTC7, AP1G1, MAPK1IP1L, RRAGC, TOX4, CBL, KLHL2, APAF1, TRIM25, KDM1B, PAK2, ZAR1, ZCCHC2, RAPGEF2, PPP2R2A, PRRG4, RP2, OTUD4, SNX27, USP32, RBBP5, HIPK1,
SNIP1, AADACL3, LARP4B, SDE2, MAP2K1, FBXO11, TAS2R5, UBN1, ZNF609, LATS1, INO80, MAPK6, CUL3, RNF19B, HIVEP3, NUS1, AC087163.2, N4BP1, SIKE1, WAC, APPBP2, CAP1, CREBBP, SNX11, RAP2B,
SYNJ1, NOCT, NIPA1, SPEN, TMOD3, MAP3K7, CASP2, GPATCH8, SP1, CCDC117, NRBF2, PSMC1P9, RYBP, PRRC2C, CTC-493P15.2, BAZ1A, RMC1, RAB14, KAT6A, YWHAZ, GS1-124K5.2, EZR, AC021876.4, MED13L, C2orf80,
RNF4, SLC22A16, PRPF38A, UTP14C, WDR26, RP1-27O5.3, VIRMA, PPM1D, UBE3B, RAB21, C13orf42, RP11-588L15.1, RP11-235E17.2, SDCBPP1, LIG4, OTUD3, ZNG1B, MAP3K5, USF3, BMAL1, HPSE, ZNF603P, JARID2, MAP3K2, ACP7,
MOB1B, UBE2D3, ATXN1L, BZW1P2, SMCR8, PAFAH1B1, PRDM10, CNGB3, IGLV11-55, QSER1, ATP6V1C1, SAR1A, ARK2N, CSNK2A2, RP11-351I21.6, VCPIP1, TET3, RP11-27M5.1, AP000705.8, PABPN1L, TOP1, SEPTIN4, ZSWIM6, SMG7, PPIL4,
SLC71A2, AC007908.1, AGFG1, ATP2A2, ABCG4, PAPOLA, IGHV3-76, OR2AT1P, TFIP11, CDV3, TRDV1, RP11-211N8.6, PKNOX1, DZIP3, BLTP3B, GATAD2B, PHAF1, HNRNPA1P50, CH17-128G5.1, ZNF24, RPL5P4, ZNF616, DDI2, RPS12P26, AC068533.7,
FO538757.2, STK35, ACER3, SLC35E1, AL138479.3, PPP2CB, RANBP9, RAB3GAP1, ELOCP19, NHP2P2, DERL1, FKBP4P6, PPP4R1, RP11-109L13.1, TRBV11-3, STEEP1, WDR88, RIPK1, RCOR1, ATP13A3, RP11-582E3.4, PSME4, HIVEP2, RP11-347H15.5, PDE12,
DIAPH1, FSCN3, HNRNPH2, SRP19, DUX4, ANKHD1-EIF4EBP3, RSPRY1, CTC-523E23.10, RP11-744H18.1, SEC24A, G6PC2, RHOA, RPL12P6, AC016734.2, SETD2, DHX8, DNAJC3, DAP3P1, SSH1, TOPORS, TLR6, RP11-410C4.1, RP13-13A3.1, TLR7, ADH5P3,
FHP1, PIP4K2A, B4GALT5, IGHVII-26-2, MAML1, ARIH1, NCOA3, BICRAL, RP11-257K9.8, CTD-2557P19.4, NPM1P17, DIS3, CRKL, SNRPGP10, SPRING1, ZNF859P, AC009541.1, SDCBP, CTD-2528L19.3, CIR1P1, RP1-102G20.4, CEP135, BCO2, RP11-451O13.1, DNAAF6,
STK4, SIN3A, GRAMD2A, BOLA3P2, AK4P6, CIAO2AP2, RSPH10B2, AC068538.2, OR10B1P, MAFG, RP11-101E19.8, AC144838.3, DNAH17, CCT4P2, CDYL, EXOC8, OR4N5, PRELID3BP5, RPS15AP11, DEFB123, IGKV1D-22, AC007389.2, OR6K1P, TERF2, ZDHHC6,
USP16, MICOS10P2, ASF1A, TAF3, SFTPC, DEFA9P, AC013467.1, C1QBPP1, RP11-140I16.2, RP11-960H2.1, RP11-294C11.8, AC012354.8, SCYL2, IGHV1OR15-6, TRIP12, CAPZA1, RP11-145A3.4, RP11-552J9.9, KLKP1, SIPA1L1, AC092638.1, SRIP3, OR2T33, OR56A4, ESF1,
CSNK1A1L, SLC25A32, WDR82, FTLP19, CTD-2290C23.2, PPFIA1, ATP6V1B2, DASS-161H22.6, ATXN7, ATP1B3P1, DAP3P2, SECISBP2, OR4P1P, RP4-796I17.5, RP11-56M3.1, SERTAD2, AL161905.1, RP11-468E2.4, RP11-90D4.4, GABPA, OR4K15, RP11-780M14.1, MBP, CARM1LP, MIOXP1
